Organism: Drosophila melanogaster
Source: Gene Ontology annotations
Aspect: molecular function
Evidence codes: IDA direct assay; IEA electronic annotation

Genes annotated directly (1):
- ninaB (neither inactivation nor afterpotential B): enables, IDA PMID:10766819; IDA PMID:11158606; IDA PMID:19020100; IDA PMID:19889630; 1 more

GO term: carotenoid isomerooxygenase activity
Catalysis of the reaction: Zeaxanthin + O2 = (3R)-11-cis-3-hydroxyretinal + (3R)-all-trans-3-hydroxyretinal.
Identifier: GO:0106422
Parent terms: is a carotenoid dioxygenase activity
